Dorsomedial nucleus of the hypothalamus, anterior part
Mus musculus (genes given as human orthologs), Harmonizome dataset Allen Brain Atlas Adult Mouse Brain Tissue Gene Expression Profiles

Set type: tissue
Association: gene-tissue associations by differential expression of gene across tissues
Measurement: gene expression by in situ hybridization

High expression (775):
CSN2, MINDY4, CCDC78, C5, OR56A3, ADRA2A, POLDIP3, ODAD4, OR5AR1, TMX1, RS1, TTLL8, MARVELD3, SWSAP1, CCL24, ZP3, SULT2B1, EHHADH, ZNF519, COL22A1, ATG2B, NAPEPLD, GART, SLC12A4, LY96,
AMHR2, LRRC72, RAB5C, SYCE1, ZMYM5, ASCL2, RPL31, ATP8A1, TBPL2, GPR50, FOXB1, SPAG16, HCRT, ATOH1, CTXN2, AK2, CDC7, RRM2B, GALNS, GPR45, GALR1, TIMP1, MESD, PUSL1, RIPK2,
MAK, OS9, NR0B1, GTF3C2, NIPAL3, IL17F, MAP3K19, KDELR2, SETD5, AGXT2, HSPA13, MEMO1, PMCH, TENT5A, N4BP1, KLKB1, PRSS33, KIF4A, CCDC180, PWWP2B, GPLD1, SEMA4F, TMX4, TRO, TMEM222,
IQCB1, ATAD5, GPALPP1, SPATA24, MCFD2, PRRT4, DYNC2H1, CUTC, TMEM126A, NR5A1, FHL1, DPH2, UCP1, SNAPC1, AMY2B, EFCAB9, EEF1G, SLC37A1, IL27RA, ADAMTS1, STRC, USP22, HYOU1, PLAGL1, APOA5,
RDH14, SAMSN1, CLEC1B, TRHR, NTPCR, ASB4, USP29, ZFR, SOX11, RNASE2, FXYD6, GASK1A, C1orf146, GAL, EPCAM, SLC16A3, SMAD5, CYP2J2, NAA20, BRCA1, TRIP6, ZCCHC18, BUB3, SPTLC3, GNAI2,
SEC61A2, ADAM7, BAG2, TRA2B, ANKS6, REV3L, PNMA3, RBL1, CGREF1, DAPL1, UCN3, ESYT3, C10orf53, ALKBH4, SARAF, HFM1, PRMT1, PGRMC1, CD163, PRPSAP2, ABRACL, DNAH7, NKAIN2, FAM161A, NLRC4,
ECEL1, RNF41, MAP1S, NENF, DNAJC10, MARCHF7, AHCY, FAM216A, ATE1, TRIM45, FEZF1, ZMYM4, PACC1, GRAP, PPP1R14C, QPCTL, CPA4, ITIH3, B4GALT4, ANKRD65, SAMHD1, DUSP11, GPR171, DARS2, RCN1,
ART5, BSX, ILDR1, ORMDL1, UMPS, LRRC36, MYCBPAP, ARMCX1, KDM5A, TTC12, RSPH3, PSMB4, CEP128, ALDH1A3, C22orf23, SLC1A4, NOVA1, TMED10, ZNF25, CCNC, FBXO10, LOC728392, PCSK1, STARD3NL, GTF2H2,
ALG5, SENP7, LRIT2, ZFYVE27, AASDHPPT, TACR3, NEU2, DDX39A, GATC, B3GNT1, MRGPRE, AAMP, PAPOLB, PXYLP1, YOD1, OBI1, SELP, DNAH2, PODXL2, GZMK, ASPM, SLC44A2, FAM20B, CISH, NLGN2,
WSB1, ANKRD2, RPL10, CDC14A, LIMK1, GRIK1, IL4R, ORMDL3, SLC26A1, PDXK, LSAMP, SIGLECL1, TMEM67, GALNT2, A1BG, HAP1, PDIA6, C2orf68, TMEM87B, NSUN6, KIFAP3, ACADSB, NNAT, CLCA2, KCTD10,
FRAT1, NKTR, NGB, PFDN5, TNFAIP3, MSRB2, BAHCC1, MS4A8, RAB2A, CNGA4, BLTP1, EIF4E, COL4A4, BMPER, GJD4, SSR1, PCYOX1, SORCS1, ARTN, COL6A6, KRTCAP2, IFNLR1, DONSON, EXOC3, AMIGO3,
IST1, PRMT6, SPAG7, ASL, KCNQ1, TEDDM1, SNAPC3, GUCD1, ATP13A4, HUWE1, PAM, SETD4, TXNDC17, SWI5, RPL3L, PRMT2, FBXL19, ARFGAP2, LRRC46, CPLANE1, ZNF638, ZBTB5, OR8H1, BBS9, SETDB1,
CALCRL, TMEM179, VPS33A, MOV10, KMT2E, SETDB2, CAMSAP1, IDH1, GPC4, TSTD1, FSCN2, GRTP1, OVGP1, GARNL3, ZDBF2, IGSF8, ELF1, BRWD1, MYD88, RAB39B, CALCR, DDX55, TMED7, FZD9, MAGEH1,
ZMYM3, TLR9, RTL5, AGBL2, MRPS34, ANAPC4, ELP2, EPO, HINT2, C1orf74, TM2D3, RMDN1, ABAT, TLR2, DYNLRB1, RIMKLB, SSR4, TMEM106C, MBOAT7, ECE2, AVIL, SCRG1, GCK, DLK1, TSPAN12,
DYTN, F2RL2, AIDA, DCAF7, PPM1N, NPHP3, NFRKB, EIF3H, FZD5, ANKRD1, VIT, CNFN, ZCWPW1, KLK14, RNASE13, TLL2, TNFRSF10A, TNRC6B, CHMP2A, ARHGAP27, SLC13A5, ZFP57, VWA3A, YY1, ADIPOQ,
LGALS8, UPP2, EIF4E3, EBPL, ATXN7L3B, FBXO17, TBCK, DDOST, ANKMY2, PGAP1, RING1, MOSMO, UTP14C, PARD6B, SURF4, RAB9B, CNR2, SDC2, GNL3L, PIGL, WRNIP1, LONRF3, CNN2, CYBB, DMTF1,
CTH, BMP10, HPRT1, PNPLA1, MARVELD1, TCF3, CDHR2, SLC17A9, CHCHD1, RERG, PPP1R18, CD8B, DAZAP2, LYPD6, PSME1, DICER1, MAPK15, GPR101, ASNSD1, POT1, TYR, CHD1L, IFT27, RPN1, EDC4,
PEG10, MRNIP, RABL2A, ITGA8, SART1, SBSN, ATIC, SUPT6H, CDX2, RD3, GRM6, TMPO, SSB, SND1, ZNF23, TMEM186, GFRA3, DPT, OOEP, DNAJB9, ALK, FNDC9, GANAB, NUP205, FBXL13,
LCA5, DNMT3L, NIPAL4, MTX2, ADGRG1, RRP7A, MAGEL2, CPSF7, ADAM29, KANSL2, PITHD1, CCDC15, RPS24, RPS3, FGGY, NEMP2, SYT5, NOTCH4, NDUFAF8, TAOK2, ZFP64, OVCH2, HORMAD1, NXPE2, ALDOB,
AKR7A2, GRP, ULK3, CYP21A2, ARVCF, ZFYVE16, OXSR1, RPS12, PCDHA11, HTRA2, TPMT, BLCAP, CCNYL1, VTI1B, EMC6, DOC2A, RPS8, TBC1D8B, SLC35E4, LY6H, RAB9A, FOXJ1, MTNAP1, UNC80, ARMC12,
PSMG1, ARL4A, TMEM212, HAUS6, AKAP8L, KLHL10, UFSP1, GTF2I, N4BP2, CFAP54, SLC49A4, UQCRC2, KLK12, ANKUB1, ETS2, EMP1, PKP3, TDRD6, ZNF407, OXT, CHSY1, CAPN6, SPEF1, PRR14L, CACNA2D1,
ATG16L2, CDH4, GSX1, SOX2, SRSF1, ZNF280D, AP3D1, TEKT1, SPEM2, FBXL20, MAPK1IP1L, CARTPT, ADAM28, CHAF1B, TAF9B, ERP29, RAC3, BCAM, GET1, BIRC3, CRYBG2, TAS1R1, ITGA10, SLC35F5, LARS2,
NEU4, OGFOD1, TMEM175, RAD51B, TMT1A, VWDE, CUL7, C5orf34, PPM1M, RP1L1, DYNLT4, CRISP2, CLK1, FKBP15, PRKRIP1, GABRQ, IDS, BAIAP3, TRMT2A, BANK1, KCNE3, SDHA, ALDH3B1, NPVF, IGSF1,
RRM1, GPX3, YDJC, STK33, PLA2G6, DDX31, FTSJ3, COX19, C18ORF21, STAG3, ACADVL, ATG4A, RPS25, SAMD14, BEX4, GLP1R, CNPY3, CROCC, ISL1, C3orf70, BIRC2, CHID1, LRRC45, IP6K2, GNL3,
HSPE1, LRRC15, FAM76B, HOXA4, CHRM5, TUBGCP3, FAM53C, CIB3, MTHFD2L, RHBDD1, RBM5, REST, LFNG, GRN, THAP4, TTC4, SUMO3, RPS11, OR8D4, GHRHR, MACROH2A1, STXBP2, ALDH4A1, SEMA5A, INHBE,
LAMP3, CCDC138, ATP13A5, ACIN1, ZNF91, DLEC1, TMEM50A, PKD1L1, OAF, KCNG3, BCL3, GPR17, CBLC, POC1B, IKZF4, DNAH5, SZRD1, XPR1, PLXNC1, HDC, IL36A, DNAJC16, CEP170, SPINT2, RPS19,
CEBPA, TGFBR1, CD99L2, SCG2, GRPR, PICK1, SHC2, ZMYND10, TMTC4, PITPNM1, RNF135, ZNF639, GDPD3, FGFR3, CDHR4, FAM149A, PCBP4, ICA1L, ABHD8, CLDN17, PLXNA3, NSG2, TGDS, RASL12, SSC5D,
RCN2, CHEK2, NPY2R, YME1L1, ASAH1, SRFBP1, LRRK2, MINAR2, PTBP1, MSH4, RPL30, HSD3B7, PBX1, SSH3, C11orf91, BRD1, PPP6R3, BLOC1S2, MOB3A, DCTN4, UQCC2, PCBD1, RBM28, QNG1, GSTZ1,
EXOSC7, IL4, WNT2, EIF4EBP1, EPB41L4B, BEX1, INTS3, ANKRD22, BHLHE23, DTNA, PSEN1, FLCN, SGPP1, SPCS2, DNAH1, ADAM30, CST6, SRP72, CCDC82, ADCYAP1, NAGS, AURKC, CASP4, MAN2B2, SENP8,
ALPK3, ESR1, OMD, FGFRL1, SLC39A9, VSIR, KLHL36, RBM11, ANAPC5, CDH2, TMEM176B, ADGRE5, CLDN12, NUP88, ZNF445, IL7, GMPS, CASKIN1, SLC24A1, ECI2, PLOD2, FAM162B, CMIP, GPR149, CRB1,
IFT52, SIRAL2, SMARCA5, DNAJC11, ASTN1, NEURL3, ASB15, CD300LB, RNF121, GPR35, RPAP1, F8, CYYR1, SETD1A, HSPA5, GGPS1, RHBDL1, CRTC3, ANKRD23, PDIA5, CARMIL3, STX3, TRAPPC14, FAM227A, MSLN

Low expression (677):
LRRC39, MZB1, SLC37A4, HOATZ, SPECC1, CCDC157, KDM7A, CBY2, PABPC1L, UNC50, TRDMT1, AMTN, KLHL27, SLC36A3, MFSD8, KLHL6, TBXA2R, IRAK4, C1QTNF5, CD7, MRPL55, MOB3C, SUCNR1, ANKRD12, GXYLT2,
DPH1, AHDC1, RFT1, ADTRP, LRRC56, SPTY2D1, OTC, TKTL2, STAT4, CFAP70, EXOC2, CDK5, POLRMT, HEPACAM2, TTC9B, KCNK6, CD40LG, CCDC166, AK7, SKP2, LRP4, EPHA2, ZAR1, PRKD2, FGD4,
TUFT1, GRXCR1, TMEM42, WDR62, STK10, AADACL4, ADRA1D, UBE2W, FNDC4, ANKRD53, C1orf210, ANKMY1, TCF20, CABCOCO1, REPS2, FMC1, ZWILCH, SLC25A53, ZBTB45, DIO3, GPR150, DNAI1, CAPN1, RNF19A, PTCD3,
ATF7IP2, ARHGEF19, HOXD12, GINS3, ROBO4, RBAK, DNM2, TAS2R14, COL5A1, PLPP6, SNTB2, PXMP4, GORAB, NFATC4, SMAD3, IFT20, WRN, CHIT1, FABP6, EMILIN3, ANKLE1, COPS9, GATA6, TRIM6, LRBA,
DHX38, LRG1, USF3, SGMS2, LIAT1, SPRY3, ABHD6, PSD4, TTC36, ALG1, CYP1A2, KRT35, ITGB4, HLTF, DMRT2, ZBTB35, NOBOX, CPA2, RNF4, ATG14, IER5, MVP, CCDC93, MLLT6, UBQLN3,
ERF, IL9R, NHP2, CDCA5, SLC25A46, VWA3B, HOXD1, UBE2G1, HOXD3, SYCN, ADAD1, FAM78A, KIF9, CCNA1, SHROOM4, FAM47A, HSD17B1, OARD1, EGLN3, PKD1L3, GTSF1L, AMDHD1, ADARB1, GPR155, CCDC174,
OR6K2, CCDC102A, PKN3, LCN10, LAMC3, ZNF174, TGS1, SLC4A10, ARAP3, TMEM106A, H3C8, FLT4, MAN1C1, C8B, SSUH2, HEATR3, RTF2, XYLB, GPR63, SLC12A8, MCU, RRAS, C16orf46, FURIN, RXFP4,
SPPL2C, AOC3, LTB, ARL13B, ST3GAL6, PFN3, WNK4, ESF1, SMC4, DHDH, C15orf61, ICAM4, RASEF, NEK6, RAPGEF5, LGI2, LOC100129520, P3H2, TRIAP1, RAB11B, FCRL1, SORT1, ZFP37, ADGRF3, RAB7A,
UBA1, NDUFAF4, INPP5D, MYOC, PTPRE, PPIG, MTMR2, TMED5, TMTC2, NETO2, SCN1B, KLK8, PLEKHD1, GLCCI1, TRAF2, ACTA1, SCAMP2, NOX3, HMGCL, NCF1, IL13, SLC28A1, FDXACB1, HOXA6, ABCD2,
MS4A1, ACTC1, BCAS2, TAF1C, LYPLA2, LRIG2, TC2N, E2F4, IFNGR2, TTC9, ASB11, HARBI1, TMEM238, CKMT2, GPR152, SUN2, MAGEA10, FUT2, ZKSCAN3, TAS2R38, MOB1B, FGFBP3, CPAP, ENTR1, HOXB9,
EQTN, ELP4, LDLRAD3, KCNG4, LPIN3, TAF5L, GPR160, ZNF770, DEPDC1B, UPP1, KCTD17, PIGC, PRSS35, UBE2D1, BOLA1, MYO6, MINDY3, ZBTB43, CRLF1, TP63, SCTR, EIF5B, TMEM230, GPR157, HSPB1,
SHBG, KHDC4, CREB3L4, IRAK1BP1, MAP1LC3A, GPR18, PRRG2, RAB32, ENTPD7, ATG4C, DIAPH1, ZNF282, FCER1A, SMIM1, PYROXD1, PKIB, PLEKHO1, SNIP1, DPP7, CLEC4F, PAIP1, ZFAND1, ESCO2, POP5, GRM4,
MYF5, ADCK2, RUMY1, KLHL38, POLR3G, CDS1, LZTS2, SNAP23, KIF20A, KLC3, MKNK2, VTI1A, RPF1, SYTL1, B4GALNT3, LRRIQ3, PTN, GCDH, DMAC1, CLEC16A, TOMM22, SEC14L4, TLCD3A, THAP12, CYP2U1,
PLEKHG4, ATF6, GCNT3, ABO, TTC23, SLC17A7, PHF21B, PRPS2, FHDC1, YIPF7, SOAT1, GAPDH, PALS2, MAD2L2, HS6ST1, CFAP53, MYBL2, ARL4D, TRMT13, CACNB4, HYAL2, PLSCR5, MRE11, KRT4, MAN2A1,
VNN1, BTBD10, MRGPRX1, TTC16, DDIT4, UBALD2, RECQL, TGM1, FZD1, SMCR8, ADGRG3, TGM4, MYBPHL, MANBAL, SCMH1, MYO5C, USP44, H2BC18, POLL, RTN4RL2, NUDT12, DAZ2, BRSK2, SSTR4, RAB33B,
PRXL2C, IGFBP6, KRTAP15-1, JMJD4, VGLL3, PLS1, ZNF212, FLNC, TENT5D, MRPL24, NPM2, MAP1A, MMP24, FBXW7, MUC5B, PCP2, SACK1A, CIITA, PRAM1, DCTPP1, FBXO2, TMEM60, UBAC1, BAX, PDLIM4,
S100A14, IKZF5, SSTR3, ZNF316, NAIF1, UGP2, THEM6, TNS4, CCNE1, CTR9, ACTG2, FCAMR, SLC30A8, NDUFV1, INIP, BRCC3, PTCHD3, PYGO2, SERTAD3, ABHD16B, GPCPD1, ECM1, ATP2B2, LRRTM3, TLK1,
CIPC, MICU1, SCUBE3, TCEAL5, APOBEC2, GIMAP1-GIMAP5, SPNS3, SLC25A3, MYADML2, DUSP29, CERK, SYNJ2, NR6A1, THNSL1, MBLAC2, HOXA9, ZNF707, OSM, TMEM135, KCTD15, PCCB, METTL4, SLC5A6, ACSM5, TNFSF12,
AREL1, LPCAT4, ITPKA, PACRG, THOC2, ANKRD33B, GNAT3, DCP2, CDV3, ADGRG7, GPRIN3, TRIM60, EHD1, CCR1, EIF2AK3, TPPP2, TRADD, TRIM54, YIPF1, GRAMD2A, GPD1, ORAI2, KHDRBS3, PPARGC1B, KCNC3,
CACTIN, CSTF1, ICA1, SLC38A9, PEAK1, DLG3, ANKRD13C, PCID2, GPAT2, RAP1GDS1, TM6SF1, TIGAR, KRT24, SF3B5, G0S2, CDC42BPA, PGAP3, MS4A5, ARC, STX8, LOC101928991, SNF8, CAMTA2, TPRKB, MFRP,
ANXA6, HP, DTWD1, TMEM232, ADCY4, HES6, IMPA1, SEC14L3, ZNF474, C11orf86, ABCA5, FAR2, KDM5C, DPPA2, SLC16A7, PEAR1, USH2A, SPDL1, PPP3CC, BAG5, ADORA1, IFT122, FAM3B, ARB2A, GBP6,
ARHGEF2, MAP7D1, APOL2, CELA2A, CYP2R1, HECTD1, PPP1R14D, AIFM1, STAB2, TBP, CEP76, ANKIB1, MYLK4, GPKOW, MAP3K13, ZDHHC3, ACBD6, AFAP1, TUSC1, MLLT10, ZSCAN12, SYNGR4, B2M, POFUT1, TMEM213,
MROH6, ARHGAP22, ADAP1, RAB23, A4GNT, SMARCD1, ICE2, NSUN5, MTHFD1L, PLEKHO2, UBASH3A, GSAP, INSYN1, EPHX4, DEF6, TET1, AMBN, KLHL20, C11orf87, ZNF438, SPATA3, PDGFB, ARL14EP, FBXW9, CKM,
CIAPIN1, CAVIN3, TAFA4, RNF126, BCL2L15, ZNF235, PGP, BRAP, MFAP1, TXLNA, STYK1, ST8SIA5, SLC25A45, TRIM38, CD53, TFIP11, IL2RA, PHOSPHO1, DIRAS2, JAKMIP2, PDGFA, LCP1, PRR32, RASGRP4, PACSIN3,
C2orf76, KLHDC7A, F2RL3, SVEP1, FBXO31, OLA1, KATNIP, MAK16, IGHMBP2, SNX32, CEACAM19, SLC13A4, H2BC7, SRARP, ADAM18, STAR, LAMP5, SLC26A9, RANBP17, EXOC4, MAST3, PI4KA, ASXL1, PURB, TASL,
TSFM, POLR1E, RUNX1T1, CRIPT, GBP4, STYXL2, PIK3CB, COQ3, FHIP1A, NPHP4, OAZ3, EPOP, SELENOO, SLC30A3, SCUBE1, TOGARAM1, WDR36, TSPO, ZFP62, RAB8A, PDE6C, NDUFAB1, OSR1, TPX2, MTERF1,
NOL8, TMEM177, TBC1D22A, MYOF, POP7, POU2F3, C11orf52, IL17A, SCIN, TP53INP2, RGS7BP, ABCC1, STK39, SPAG9, TRNAU1AP, NPR3, TWF1, ARL6IP6, PNPT1, CYP4A11, LYG1, CNBP, SMOC2, AGTR1, ATXN7L3,
OVOS2P, MRGPRF
